Set: SNU119 OVARY
Species: Homo sapiens
Database: Enrichr library Cancer Cell Line Encyclopedia
Set type: genes highly expressed in a cancer cell line relative to other lines
Resource: https://portals.broadinstitute.org/ccle/home

Genes (174):
ADAMTS5, PBX2, RBP2, LRRN1, MSLN, FGF18, ADRA1B, CDH6, TMEM167B, RD3, CD180, NYNRIN, MFSD6L, WNT7A, PRKCI, TAFA4, HSPB3, TTC27, CAPN14, SLC26A7, EGFL6, PRSS50, CAPN13, LAMA3, LINC00113,
LOC100506245, CCDC146, RP1, PTGS1, PALM3, SOX17, CLDN16, RHPN1-AS1, PFN4, PCDHB3, CASKIN2, CLDN6, TPK1, MYO3B, PLEKHA4, RAB12, NSD1, CNNM4, LEMD1, LOC100507291, GSG1L, CBLC, USP51, RNF115, ZNF250,
GPSM2, MAGIX, SLC29A2, ZNF251, CYP4F11, OSBPL11, MFGE8, ZNF354A, TMEM65, ZFTRAF1, WNT2B, ZNF879, SPON1, RIMS1, FAM107A, ADCY2, SLC38A9, KLK8, LOC100505794, SLC34A2, FMO1, GPR137C, EMX2, SH2D2A, SHARPIN,
S100A1, LOC158572, ITGB8, PUF60, FBN3, ALPL, RFPL1S, MYO3A, LOC100507218, MIR99AHG, TESMIN, JRK, RYR1, COL26A1, MAB21L3, CLIC5, LOC100130992, KLRF1, ADAM21, M1AP, MUC3A, LOC100506271, DHDH, PCDHB13, SLC45A4,
NUDT17, FBXO34, SLC6A13, RMND5B, ICMT-DT, TBX19, TGM1, CHST6, SLC66A1LP, KLK7, LOC100505710, EPYC, VTCN1, ADGRG2, MAL, LYNX1, SIKE1, SLC50A1, LOC100507086, LOC100049716, TSPAN17, SORT1, WBP2NL, TAC3, CELSR2,
PHC3, DERL1, LIX1, LOC100507642, SPMIP5, N4BP3, CWH43, ACTRT3, ZNF16, LOC100506870, REV3L, DLG1, DNM3, CDH16, ZNF704, DLX3, ZIC4, ZNF252P, PAX8, MAN1A2, DOCK3, TRIM55, SVOPL, BNIP1, NTF3,
CLUL1, TMEM37, GNGT2, DGKH, NRAD1, HAPLN3, FAM20A, LOC100506795, CLCC1, IL1R1, CLDN10, DSCAML1, ABCA4, HPN, CAMTA1, SLC6A12, TNNC1, TNNI3, OTUD7B, ZNF114, MYNN, LRRC39, ZNF572, EFR3A
